Organism: Mus musculus (genes given as human orthologs)
Source: Harmonizome dataset MPO Gene-Phenotype Associations
Set type: phenotype
Association: gene-phenotype associations from phenotyping studies of knockout mice
Measurement: association by various assays depending on phenotype

Genes (139):
- ADAM10 (ADAM metallopeptidase domain 10)
- ADGRA2 (adhesion G protein-coupled receptor A2)
- ADGRG1 (adhesion G protein-coupled receptor G1)
- AGO2 (argonaute RISC catalytic component 2)
- AMBRA1 (autophagy and beclin 1 regulator 1)
- APAF1 (apoptotic peptidase activating factor 1)
- APH1A (aph-1A gamma-secretase subunit)
- ARX (aristaless related homeobox)
- ASCL1 (achaete-scute family bHLH transcription factor 1)
- BCOR (BCL6 corepressor)
- BRAF (B-Raf proto-oncogene, serine/threonine kinase)
- CASP9 (caspase 9)
- CDK5 (cyclin dependent kinase 5)
- CDK5R1 (cyclin dependent kinase 5 regulatory subunit 1)
- CDK5RAP2 (CDK5 regulatory subunit associated protein 2)
- CELSR3 (cadherin EGF LAG seven-pass G-type receptor 3)
- CHD7 (chromodomain helicase DNA binding protein 7)
- CHN2 (chimerin 2)
- COL2A1 (collagen type II alpha 1 chain)
- CSNK2A1 (casein kinase 2 alpha 1)
- CTBP2 (C-terminal binding protein 2)
- CTNNB1 (catenin beta 1)
- CTNNBIP1 (catenin beta interacting protein 1)
- DAB1 (DAB adaptor protein 1)
- DLC1 (DLC1 Rho GTPase activating protein)
- DLG3 (discs large MAGUK scaffold protein 3)
- ELP1 (elongator acetyltransferase complex subunit 1)
- EMX2 (empty spiracles homeobox 2)
- ENPP2 (ectonucleotide pyrophosphatase/phosphodiesterase 2)
- F3 (coagulation factor III, tissue factor)
- FBXO45 (F-box protein 45)
- FEZF2 (FEZ family zinc finger 2)
- FGF8 (fibroblast growth factor 8)
- FGFRL1 (fibroblast growth factor receptor like 1)
- FOXC1 (forkhead box C1)
- FOXG1 (forkhead box G1)
- FZD9 (frizzled class receptor 9)
- GBX2 (gastrulation brain homeobox 2)
- GLI3 (GLI family zinc finger 3)
- GNB1 (G protein subunit beta 1)
- GSX2 (GS homeobox 2)
- HAND1 (heart and neural crest derivatives expressed 1)
- HESX1 (HESX homeobox 1)
- HHAT (hedgehog acyltransferase)
- HHEX (hematopoietically expressed homeobox)
- HSD17B7 (hydroxysteroid 17-beta dehydrogenase 7)
- HSPA5 (heat shock protein family A (Hsp70) member 5)
- ID4 (inhibitor of DNA binding 4)
- IFT88 (intraflagellar transport 88)
- IL6ST (interleukin 6 cytokine family signal transducer)
- ITGA6 (integrin subunit alpha 6)
- KAT2A (lysine acetyltransferase 2A)
- KAT6B (lysine acetyltransferase 6B)
- KDM6A (lysine demethylase 6A)
- KIF20B (kinesin family member 20B)
- KIT (KIT proto-oncogene, receptor tyrosine kinase)
- LAMC1 (laminin subunit gamma 1)
- LEF1 (lymphoid enhancer binding factor 1)
- LEP (leptin)
- LHX2 (LIM homeobox 2)
- LHX5 (LIM homeobox 5)
- LHX8 (LIM homeobox 8)
- LMNB2 (lamin B2)
- LMX1A (LIM homeobox transcription factor 1 alpha)
- LRP2 (LDL receptor related protein 2)
- LRP6 (LDL receptor related protein 6)
- MAP1B (microtubule associated protein 1B)
- MAPK8IP3 (mitogen-activated protein kinase 8 interacting protein 3)
- MARCKS (myristoylated alanine rich protein kinase C substrate)
- MBD1 (methyl-CpG binding domain protein 1)
- MCPH1 (microcephalin 1)
- MDK (midkine)
- MECOM (MDS1 and EVI1 complex locus)
- MED1 (mediator complex subunit 1)
- MKS1 (MKS transition zone complex subunit 1)
- MLST8 (MTOR associated protein MLST8)
- MTOR (mechanistic target of rapamycin kinase)
- MYCN (MYCN proto-oncogene, bHLH transcription factor)
- NAPA (NSF attachment protein alpha)
- NDEL1 (nudE neurodevelopment protein 1 like 1)
- NDST1 (N-deacetylase and N-sulfotransferase 1)
- NEUROD1 (neuronal differentiation 1)
- NEUROG2 (neurogenin 2)
- NFIB (nuclear factor I B)
- NPM1 (nucleophosmin 1)
- NR2E1 (nuclear receptor subfamily 2 group E member 1)
- NR4A3 (nuclear receptor subfamily 4 group A member 3)
- NUMB (NUMB endocytic adaptor protein)
- OPA1 (OPA1 mitochondrial dynamin like GTPase)
- OTX1 (orthodenticle homeobox 1)
- OTX2 (orthodenticle homeobox 2)
- OVOL2 (ovo like zinc finger 2)
- PAFAH1B1 (platelet activating factor acetylhydrolase 1b regulatory subunit 1)
- PARD3 (par-3 family cell polarity regulator)
- PAX3 (paired box 3)
- PAX6 (paired box 6)
- PCSK6 (proprotein convertase subtilisin/kexin type 6)
- PGAP1 (post-GPI attachment to proteins inositol deacylase 1)
- PRX (periaxin)
- PSEN1 (presenilin 1)
- PTBP2 (polypyrimidine tract binding protein 2)
- PTCH1 (patched 1)
- PTPN6 (protein tyrosine phosphatase non-receptor type 6)
- RAD9B (RAD9 checkpoint clamp component B)
- RELN (reelin)
- RERE (arginine-glutamic acid dipeptide repeats)
- REST (RE1 silencing transcription factor)
- ROBO4 (roundabout guidance receptor 4)
- RYBP (RING1 and YY1 binding protein)
- SCRIB (scribble planar cell polarity protein)
- SEMA3F (semaphorin 3F)
- SIX3 (SIX homeobox 3)
- SLC40A1 (solute carrier family 40 member 1)
- SMAD2 (SMAD family member 2)
- SMARCA1 (SNF2 related chromatin remodeling ATPase 1)
- SOX11 (SRY-box transcription factor 11)
- SPTAN1 (spectrin alpha, non-erythrocytic 1)
- SSBP3 (single stranded DNA binding protein 3)
- SUFU (SUFU negative regulator of hedgehog signaling)
- SYNPO (synaptopodin)
- TCOF1 (treacle ribosome biogenesis factor 1)
- TCTN1 (tectonic family member 1)
- TDG (thymine DNA glycosylase)
- TGIF1 (TGFB induced factor homeobox 1)
- TLR3 (toll like receptor 3)
- TMEM67 (transmembrane protein 67)
- TOP2B (DNA topoisomerase II beta)
- TP53BP2 (tumor protein p53 binding protein 2)
- TP73 (tumor protein p73)
- TTL (tubulin tyrosine ligase)
- TUBB2B (tubulin beta 2B class IIb)
- VANGL2 (VANGL planar cell polarity protein 2)
- VAX1 (ventral anterior homeobox 1)
- VEGFA (vascular endothelial growth factor A)
- XRCC2 (X-ray repair cross complementing 2)
- ZBTB18 (zinc finger and BTB domain containing 18)
- ZBTB20 (zinc finger and BTB domain containing 20)
- ZIC2 (Zic family zinc finger 2)
- ZIC5 (Zic family zinc finger 5)

Gene list: abnormal forebrain development
anomaly in the formation or patterning of the anterior of the three primary divisions of the developing chordate brain or the corresponding part of the adult brain (in vertebrates, includes especially the cerebral hemispheres, the thalamus, and the hypothalamus and especially in higher vertebrates is the main control center for sensory and associative information processing, visceral functions, and voluntary motor functions) (Mammalian Phenotype Ontology, MP_0003232)
Link: http://www.informatics.jax.org/searches/Phat.cgi?id=MP:0003232
